# Isoetharine hydrochloride

Organism: Homo sapiens
Source: DSigDB
Evidence: text mining of abstracts

Genes named with it (11):
- ALB (albumin): PMID 24557291, 23280879, 24457783, 22526364, 24035714, 21906342
- IL6 (interleukin 6): PMID 20737712, 22526370, 24729186, 24729186, 24839554, 24839554
- EEF1B2 (eukaryotic translation elongation factor 1 beta 2): PMID 20524055, 21077572, 24321216, 20369594, 22938894, 23379193
- B2M (beta-2-microglobulin): PMID 20437868, 20198709, 24441948, 24834278, 22895515, 23033288
- KIF22 (kinesin family member 22): PMID 20607074, 20607074, 22704424, 20533257, 20533257, 20563649
- ARCN1 (archain 1 coat protein complex I subunit delta): PMID 20491347, 20369611, 24751857, 22192866, 21548196
- F3 (coagulation factor III, tissue factor): PMID 21493396, 23612427, 21362484, 22170808, 22825420, 24806476
- IL18 (interleukin 18): PMID 23324582, 21646940, 23242610, 23242610, 24379519, 24379519
- LDHA (lactate dehydrogenase A): PMID 20354459, 20013319, 22639051, 22526364, 23033288, 23331211
- ESR2 (estrogen receptor 2): PMID 21167917, 20809229, 24100075, 21666591, 24412583, 24076418
- LCN2 (lipocalin 2): PMID 20978799, 24519695, 23324582, 21646940, 23085980
